CPSF2 (Homo sapiens): relations recorded in curated interaction databases

CPSF2 interacts with ARHGAP11A (BioGRID) [PMID 32203420]; ASB7 (BioGRID) [PMID 33961781]; ASH2L (DIP) [PMID 19136632]; ATF1 (BioGRID) [PMID 35271311]; ATG16L1 (BioGRID) [PMID 30196744]; BARD1 (BioGRID) [PMID 22990118]; BRD4 (BioGRID) [PMID 32416067]; CAD (BioGRID) [PMID 35831314]; CASP8 (IntAct) [PMID 34591642]; CCNF (BioGRID) [PMID 36114006]; CCNT1 (IntAct/BioGRID/HPRD) [PMID 10983978, 24981860]; CDC5L (IntAct/BioGRID) [PMID 20467437]; CDC73 (IntAct/DIP/BioGRID) [PMID 19136632]; CDK9 (HPRD) [PMID 10983978]; CEP170P1 (IntAct/BioGRID) [PMID 26496610]; CHD3 (BioGRID) [PMID 35831314]; CHD4 (BioGRID) [PMID 28977666]; CIT (BioGRID) [PMID 31586073]; CLK2 (IntAct/BioGRID) [PMID 23602568]; CLP1 (BioGRID) [PMID 11060040]; CPSF1 (IntAct/DIP/BioGRID/HPRD) [PMID 10669729, 19136632, 22939629, 24981860, 26344197, 29395067 and 3 more]; CPSF3 (IntAct/DIP/BioGRID/HPRD) [PMID 10669729, 18288197, 18688255, 19136632, 22939629, 24981860 and 5 more]; CPSF4 (IntAct/DIP/BioGRID) [PMID 19136632, 24981860, 26344197, 28514442, 33961781, 35177536 and 1 more]; CPSF6 (BioGRID) [PMID 35271311]; CSNK1A1 (BioGRID) [PMID 35831314].
CPSF2 interacts with CSTF1 (HPRD) [PMID 10669729]; CSTF2 (IntAct/DIP/BioGRID/HPRD) [PMID 10669729, 18288197, 18688255, 19136632, 26344197]; CSTF2T (BioGRID) [PMID 14749727]; CSTF3 (IntAct/DIP/BioGRID/HPRD) [PMID 10669729, 19136632, 36376892]; CTR9 (DIP) [PMID 19136632]; CUL3 (IntAct/BioGRID) [PMID 21145461, 35563538]; CUL4B (BioGRID) [PMID 28225217]; DDA1 (BioGRID) [PMID 37689310]; DDX41 (IntAct) [PMID 25920683]; DLGAP1-AS2 (BioGRID) [PMID 36376892]; DUSP3 (BioGRID) [PMID 33961781]; ECT2 (BioGRID) [PMID 22990118]; EFTUD2 (BioGRID) [PMID 35831314]; ELAVL1 (BioGRID) [PMID 19322201, 29395067]; ESR1 (IntAct/BioGRID) [PMID 31527615]; ESR2 (BioGRID) [PMID 29509190]; EZH2 (BioGRID) [PMID 24457600]; FAM76B (BioGRID) [PMID 24981860]; FIP1L1 (IntAct/DIP/BioGRID) [PMID 14749727, 19136632, 22939629, 24981860, 26344197, 26496610 and 3 more]; FOXL1 (IntAct/BioGRID) [PMID 25609649]; FUS (BioGRID) [PMID 35271311]; FZR1 (BioGRID) [PMID 33306668]; GATA1 (IntAct/BioGRID) [PMID 35140242]; GATA3 (IntAct/BioGRID) [PMID 35140242]; GLDC (BioGRID) [PMID 34244482].
CPSF2 interacts with GTF3C3 (BioGRID) [PMID 22939629]; GTF3C6 (BioGRID) [PMID 22939629]; H2BC3 (BioGRID) [PMID 27248496]; H4C1 (BioGRID) [PMID 27248496, 30804502]; H4C11 (BioGRID) [PMID 27248496, 30804502]; H4C12 (BioGRID) [PMID 27248496, 30804502]; H4C13 (BioGRID) [PMID 27248496, 30804502]; H4C14 (BioGRID) [PMID 27248496, 30804502]; H4C15 (BioGRID) [PMID 27248496, 30804502]; H4C16 (BioGRID) [PMID 27248496, 30804502]; H4C2 (BioGRID) [PMID 27248496, 30804502]; H4C3 (BioGRID) [PMID 27248496, 30804502]; H4C4 (BioGRID) [PMID 27248496, 30804502]; H4C5 (BioGRID) [PMID 27248496, 30804502]; H4C6 (BioGRID) [PMID 27248496, 30804502]; H4C8 (BioGRID) [PMID 27248496, 30804502]; H4C9 (BioGRID) [PMID 27248496, 30804502]; HDAC1 (BioGRID) [PMID 35831314]; HDAC2 (BioGRID) [PMID 35831314]; HDLBP (BioGRID) [PMID 36244648]; HECTD1 (BioGRID) [PMID 29511261]; HECW2 (BioGRID) [PMID 24163370]; HNRNPA1 (BioGRID) [PMID 22446626]; HSCB (IntAct/BioGRID) [PMID 28380382]; ISY1 (BioGRID) [PMID 26344197].
CPSF2 interacts with JUN (IntAct) [PMID 25609649]; KDM1A (BioGRID) [PMID 35831314]; KIF14 (BioGRID) [PMID 31586073]; KIF20A (BioGRID) [PMID 31586073]; KMT2C (DIP) [PMID 19136632]; LATS1 (BioGRID) [PMID 35941108]; LEO1 (DIP) [PMID 19136632]; MALAT1 (BioGRID) [PMID 28973437]; MBD3 (BioGRID) [PMID 35831314]; MDC1 (BioGRID) [PMID 22990118]; MED17 (BioGRID) [PMID 22939629]; MIR19A (BioGRID) [PMID 28431233]; MIR19B1 (BioGRID) [PMID 28431233]; MIR92A1 (BioGRID) [PMID 28431233]; MIR92A2 (BioGRID) [PMID 28431233]; MIRLET7A1 (BioGRID) [PMID 28431233]; MIRLET7A3 (BioGRID) [PMID 28431233]; MIRLET7F2 (BioGRID) [PMID 28431233]; MRPS11 (BioGRID) [PMID 24981860]; MTA2 (BioGRID) [PMID 35831314]; MYC (IntAct/BioGRID) [PMID 21150319, 35013218]; MYCN (BioGRID) [PMID 35013218]; NCL (BioGRID/HPRD) [PMID 10983978, 35831314]; NLRP7 (BioGRID) [PMID 33838681]; NPM1 (BioGRID) [PMID 21822216].
CPSF2 interacts with NR2C2 (BioGRID) [PMID 30463901]; NSRP1 (BioGRID) [PMID 24981860]; NTRK1 (BioGRID) [PMID 25921289]; NUDCD1 (IntAct) [PMID 29021621]; OBSL1 (BioGRID) [PMID 24711643]; P4HA2 (BioGRID) [PMID 33961781]; PAF1 (DIP) [PMID 19136632]; PAPOLA (IntAct/DIP/BioGRID) [PMID 18288197, 26344197]; PARP1 (BioGRID) [PMID 35013556]; PCBP2 (IntAct) [PMID 21623344]; PCF11 (BioGRID) [PMID 26344197]; PIP5K1A (DIP) [PMID 18288197]; PLEKHA4 (BioGRID) [PMID 31091453]; PLEKHG7 (BioGRID) [PMID 32203420]; POLE3 (BioGRID) [PMID 22939629]; POLR2A (BioGRID/HPRD) [PMID 9002523, 10983978, 35831314]; PPARGC1A (HPRD) [PMID 10983978]; PPP4R3A (BioGRID) [PMID 35831314]; PRKN (BioGRID) [PMID 35256949, 35509820]; PRMT1 (BioGRID) [PMID 35831314]; PRPF40A (BioGRID) [PMID 24981860]; PSMA3 (BioGRID) [PMID 22079093]; PSMB3 (BioGRID) [PMID 26344197]; PSMB4 (BioGRID) [PMID 26344197]; PSMB5 (BioGRID) [PMID 26344197].
CPSF2 interacts with PSMB6 (BioGRID) [PMID 26344197]; PYHIN1 (BioGRID) [PMID 28077445]; RABL6 (BioGRID) [PMID 35831314]; RAD18 (BioGRID) [PMID 31076518]; RAF1 (BioGRID) [PMID 36244648]; RALBP1 (BioGRID) [PMID 22939629]; RAN (BioGRID) [PMID 35831314]; RARA (BioGRID) [PMID 21822216]; RBBP4 (BioGRID) [PMID 35831314]; RBBP5 (DIP/BioGRID) [PMID 19136632, 35831314]; RBBP6 (BioGRID) [PMID 25319826]; RBBP7 (BioGRID) [PMID 35831314]; RBM14 (BioGRID) [PMID 35271311]; RBM39 (BioGRID) [PMID 28302793]; RECQL4 (BioGRID) [PMID 29229926]; RNF31 (BioGRID) [PMID 27545878]; RNPS1 (IntAct/BioGRID) [PMID 17353931, 26496610]; SAP30 (BioGRID) [PMID 35831314]; SIN3A (BioGRID) [PMID 35831314]; SMARCA2 (BioGRID) [PMID 35831314]; SMARCA4 (BioGRID) [PMID 22939629]; SMARCA5 (BioGRID) [PMID 35831314]; SMARCAD1 (BioGRID) [PMID 21549307]; SMARCB1 (BioGRID) [PMID 35831314]; SMARCC1 (BioGRID) [PMID 35831314].
CPSF2 interacts with SMARCC2 (BioGRID) [PMID 35831314]; SMARCD3 (BioGRID) [PMID 22939629]; SNIP1 (BioGRID) [PMID 30404004]; SNRNP70 (BioGRID) [PMID 29802200]; SNRPA (BioGRID) [PMID 35271311]; SNRPC (BioGRID) [PMID 35271311]; SNW1 (IntAct/BioGRID) [PMID 20467437]; SP7 (IntAct/BioGRID) [PMID 35140242]; SRRT (BioGRID) [PMID 33961781]; SSU72 (IntAct/BioGRID) [PMID 27880917]; SUMO2 (BioGRID) [PMID 32786267]; SUPT5H (BioGRID) [PMID 26344197]; SYMPK (IntAct/DIP/BioGRID/HPRD) [PMID 10669729, 18288197, 18688255, 19136632, 24981860, 26344197 and 5 more]; TBP (BioGRID) [PMID 9311784]; TGOLN2 (BioGRID) [PMID 35696571]; TIPARP (BioGRID) [PMID 35439318]; TNIP2 (BioGRID) [PMID 27609421]; TOP1 (BioGRID) [PMID 35271311]; TRIM67 (BioGRID) [PMID 36215168]; TUT1 (IntAct/DIP) [PMID 18288197, 21102410]; UFL1 (BioGRID) [PMID 32807901]; UNKL (BioGRID) [PMID 34133714]; WDR33 (IntAct/BioGRID) [PMID 22939629, 24981860, 26344197, 33961781, 35177536]; WDR5 (BioGRID) [PMID 33022573, 35831314]; WDR76 (BioGRID) [PMID 27248496].
CPSF2 interacts with WWOX (IntAct/BioGRID) [PMID 16055720, 24550385]; WWP2 (BioGRID) [PMID 31048545]; ZRANB1 (BioGRID) [PMID 35944360].
CPSF2 is affected by zinc(2+) (IntAct) [PMID 14681455, 23071092, 29208711, 29358758, 32029631, 33122294 and 2 more].
CPSF2 is in a complex with CCNT1 (CORUM) [PMID 10983978]; CDK9 (CORUM) [PMID 10983978]; CHD3 (CORUM) [PMID 12453419]; CPSF1 (IntAct/CORUM) [PMID 10669729, 14681455, 14749727, 29208711, 29358758, 33122294 and 1 more]; CPSF3 (IntAct/CORUM) [PMID 10669729, 14681455, 14749727, 23071092, 29208711, 29358758 and 4 more]; CPSF4 (IntAct/CORUM) [PMID 14681455, 14749727, 29208711, 29358758, 33122294, 35177536]; CSTF1 (CORUM) [PMID 10669729]; CSTF2 (IntAct/CORUM) [PMID 10669729, 14681455, 23071092, 32029631, 34230059]; CSTF3 (CORUM) [PMID 10669729]; EFTUD2 (CORUM) [PMID 12453419]; FIP1L1 (IntAct/CORUM) [PMID 14681455, 14749727, 29208711, 29358758, 33122294, 35177536]; HDAC1 (CORUM) [PMID 12453419]; HDAC2 (CORUM) [PMID 12453419]; KDM1A (CORUM) [PMID 12453419]; KMT2A (CORUM) [PMID 12453419]; MBD3 (CORUM) [PMID 12453419]; MTA2 (CORUM) [PMID 12453419]; NCL (CORUM) [PMID 10983978]; POLR2A (CORUM) [PMID 10983978]; PPARGC1A (CORUM) [PMID 10983978]; RAN (CORUM) [PMID 12453419]; RBBP4 (CORUM) [PMID 12453419]; RBBP5 (CORUM) [PMID 12453419]; RBBP7 (CORUM) [PMID 12453419]; SAP18 (CORUM) [PMID 12453419].
CPSF2 is in a complex with SAP30 (CORUM) [PMID 12453419]; SIN3A (CORUM) [PMID 12453419]; SMARCA2 (CORUM) [PMID 12453419]; SMARCA5 (CORUM) [PMID 12453419]; SMARCB1 (CORUM) [PMID 12453419]; SMARCC1 (CORUM) [PMID 12453419]; SMARCC2 (CORUM) [PMID 12453419]; SYMPK (IntAct/CORUM) [PMID 10669729, 12453419, 14681455, 23071092, 29208711, 29358758 and 4 more]; TAF1 (CORUM) [PMID 12453419]; TAF12 (CORUM) [PMID 12453419]; TAF6 (CORUM) [PMID 12453419]; TAF9 (CORUM) [PMID 12453419]; TBP (CORUM) [PMID 12453419]; WDR33 (IntAct) [PMID 14681455, 29208711, 29358758, 33122294, 35177536]; WDR5 (CORUM) [PMID 12453419].